Set: increased body length
Species: Mus musculus (genes given as human orthologs)
Database: Harmonizome dataset MPO Gene-Phenotype Associations
Description: increased measure of the head and trunk (head, thorax and abdomen) in the rostral-caudal direction (Mammalian Phenotype Ontology, MP_0001257)
Link: http://www.informatics.jax.org/searches/Phat.cgi?id=MP:0001257
Set type: phenotype
Association: gene-phenotype associations from phenotyping studies of knockout mice
Measurement: association by various assays depending on phenotype

Genes (30):
ANKRD26, ASIP, CBX7, CEP19, COL1A1, CPE, ESR2, FGF21, FGL1, GCG, IL1R1, LEP, LEPR, LTA, MC4R, MRAP2, NGFR, NPR3, POMC, PPP1R3A, PRLHR, RDH16, SIM1, SMG1, SOCS2,
STAT3, STC2, TCEAL9, TNF, TXNDC2
